Organism: Homo sapiens
Source: GenCC gene-disease validity submissions

Genes (1):
- TACO1 (translational activator of cytochrome c oxidase I): moderate (autosomal recessive, Ambry Genetics); strong (autosomal recessive, Labcorp Genetics (formerly Invitae)) PMID:19503089 PMID:20727754; strong (autosomal recessive, PanelApp Australia) PMID:19503089 PMID:20727754; strong (autosomal recessive, G2P)

Disease: mitochondrial complex IV deficiency, nuclear type 8
Identifier: MONDO:0033638
